Organism: Homo sapiens
Source: Harmonizome dataset HMDB Metabolites of Enzymes
Set type: metabolite
Association: protein-metabolite associations by manual literature curation
Measurement: association by literature curation

Genes (34):
- APOA1 (apolipoprotein A1)
- APOA4 (apolipoprotein A4)
- APOA5 (apolipoprotein A5)
- APOB (apolipoprotein B)
- APOC3 (apolipoprotein C3)
- APOE (apolipoprotein E)
- CD36 (CD36 molecule (CD36 blood group))
- CEL (carboxyl ester lipase)
- CES1 (carboxylesterase 1)
- CETP (cholesteryl ester transfer protein)
- CPT1A (carnitine palmitoyltransferase 1A)
- CPT1B (carnitine palmitoyltransferase 1B)
- CPT2 (carnitine palmitoyltransferase 2)
- DGAT1 (diacylglycerol O-acyltransferase 1)
- DGAT2 (diacylglycerol O-acyltransferase 2)
- LIPA (lipase A, lysosomal acid type)
- LIPC (lipase C, hepatic type)
- LIPE (lipase E, hormone sensitive type)
- LIPF (lipase F, gastric type)
- LIPG (lipase G, endothelial type)
- LPL (lipoprotein lipase)
- MGLL (monoglyceride lipase)
- MOGAT1 (monoacylglycerol O-acyltransferase 1)
- MOGAT2 (monoacylglycerol O-acyltransferase 2)
- MOGAT3 (monoacylglycerol O-acyltransferase 3)
- MTTP (microsomal triglyceride transfer protein)
- P4HB (prolyl 4-hydroxylase subunit beta)
- PLB1 (phospholipase B1)
- PNLIP (pancreatic lipase)
- PNLIPRP1 (pancreatic lipase related protein 1)
- PNLIPRP2 (pancreatic lipase related protein 2 (gene/pseudogene))
- PNPLA3 (patatin like domain 3, 1-acylglycerol-3-phosphate O-acyltransferase)
- PNPLA4 (patatin like domain 4, phospholipase and triacylglycerol lipase)
- SLC27A1 (solute carrier family 27 member 1)

Gene list: TG(16:1(9Z)/18:4(6Z,9Z,12Z,15Z)/24:1(15Z))
Link: http://www.hmdb.ca/metabolites/HMDB48947
